# Stromal cells in Kidney

Organism: Homo sapiens
Source: Enrichr library Descartes Cell Types and Tissue 2021
Set type: marker genes of a cell type
Resource: https://descartes.brotmanbaty.org/bbi/human-gene-expression-during-development/

Genes (167):
SLC6A4, NRK, CRYAB, COL14A1, F10, FAAHP1, SULF1, FGF16, WIF1, OSR2, NRXN2, COL5A3, LVRN, B4GALNT1, ACCSL, C10orf105, SLITRK1, GDF6, TTLL7-IT1, TMEM229A, COL3A1, SCARA5, CNTNAP4, HTRA3, FDCSP,
PIN1P1, TRH, WNT2B, COL1A2, WNT2, ZIC1, DCN, THBS2, RPRM, AOX1, ADAMTSL3, FXYD1, LPL, OLFML2B, U3, REM1, CHRM1, RPL24P2, DMRT2, CTNNA2, NUPR1, MGP, ZCCHC12, NGFR, DSC3,
PI15, COL1A1, FBLN2, SPARC, MAFA, FHL5, GREM1, ECRG4, PRSS35, P2RX3, GJB2, SLC17A7, SLC22A3, OSR1, LUZP2, ABCC12, SLITRK2, SFRP2, TIMP4, MFAP5, ARHGAP23P1, RCVRN, RPL26P30, PSORS1C1, ARHGAP20,
PTX3, GAP43, TPPP3, APOD, COL6A6, PI16, C1R, EBF2, DSEL, FOXP2, KDELR3, PLAC9, RXFP2, DLK1, IGFBP6, ACTG2, MPZ, PRRX1, MTRNR2L13, RPL24P4, OGN, CPA4, TNFAIP6, PCOLCE2, ENTPD2,
NEGR1-IT1, ANGPTL2, SLC7A10, IGFN1, ADAMTSL4, MGAT4C, KCNA1, LTBP2, ADAMTS4, IGF1, SOD3, DCLK1, MXRA5, PLAAT5, TNFSF11, DPT, LUM, FGF18, SRPX, LINC00323, EYA2, LOX, ASPN, WNT10B, TBX15,
SEPTIN10P1, OMD, CBLN4, NAP1L1P1, CADM3, ISLR2, ISLR, HSPB2, SPARCL1, ABCA8, COL12A1, PTPRT, FGF21, RASL12, FNDC1, C1QTNF2, PRELP, MASP2, CHRDL1, RNASE4, POSTN, SLC6A2, PODN, FIBIN, EBF3,
RSU1P3, AGT, SERPINF1, AHNAK2, SUDS3P1, MEDAG, FBN1, CCN3, CCL19, PCSK9, RNU6-529P, ANGPTL1, LHX9, PLP1, CDH19, DKK2, TMEM247
